Disease: cerebral malformation
Species: Homo sapiens
Database: GenCC gene-disease validity submissions
Identifier: MONDO:0016054

Genes (1):
- ASTN1 (astrotactin 1): strong (autosomal recessive, PanelApp Australia) PMID:26539891 PMID:27431290
